# parathyroid gland disease

Organism: Homo sapiens
Source: Harmonizome dataset DISEASES Text-mining Gene-Disease Association Evidence Scores
Set type: disease
Association: gene-disease associations from automated text-mining of biomedical literature
Measurement: association by text-mining

An endocrine system disease that is located_in the parathyroid gland. (Human Disease Ontology, DOID_11201)

Genes (219):
PTH, CASR, ALPG, ALPP, ALPL, MEN1, BGLAP, CDC73, VDR, CALCA, FGF23, RET, AIRE, PTHLH, KNTC1, ALB, GAST, KL, GCM2, TBCE, CYP27B1, MGAM, GATA3, EMP1, TNFRSF11B,
ACP3, GC, IGF1, INS, NLRP5, SPINK1, SOST, GNAS, TG, TRPV5, CCND1, CTR9, S100G, B2M, TBX1, XPO4, CHGA, COL1A2, REN, NUDT10, PTH1R, PPY, LEO1, NPSR1, FBN2,
AP2S1, DGCR2, SST, GCG, FTH1, FTL, AHSG, POMC, SOX3, TRPV6, FGF1, ZNF2, CDKN1B, PHEX, LRRC4C, SKIC8, RNF115, FAM111A, GHRH, PTH2, AKT1S1, ATP11C, PTH2R, ACE, PCNA,
CRP, MGP, TNFSF11, CARS1, TRH, PER1, SPTA1, ATP11B, B3GALT2, EPO, TBCA, PRL, GNPTAB, TF, PER2, HRH2, ATP12A, ATP4A, CALB1, FLAD1, TPO, ZNF410, BMP7, IL6, FGFR1,
IGFBP3, GSAP, DNAH8, CDH17, BSPRY, CLDN16, GNA11, AVP, ACP6, SNTG2, TRPM6, KLF10, TCHP, EIF4EBP3, SPARC, PAF1, KHDRBS3, SPP1, RTP2, MECOM, PHPT1, COPG1, SDHD, ANKH, CCDC34,
AGXT, MKI67, ANXA7, ZNF711, LIN7A, CRTAC1, STX16, SDHB, APEH, NR3C2, LRP2, RNF20, SCNN1D, NF1, DKK1, LEP, RNF40, MPIG6B, PFKL, MN1, RUNX2, TBCC, PTPRD, MCF2L, NPPA,
ZFPM2, JUND, PRKCZ, ALX1, ORAI2, CSDE1, ALK, TBCD, MIA2, THEM5, AHSA1, HLA-C, UFD1, TUBA1A, PMM2, PTER, ACAA1, FRRS1L, HIP1, CHD7, HES5, ATP2B1, PFDN5, FBF1, CELF2,
TPH1, DMP1, DDC, CYP24A1, SLC1A7, PLEKHG5, PCYT1A, IDH3G, MED4, CYP2R1, TMEM51, SELENOI, IDH3A, GLRX2, HADHB, UCHL5, PNKD, TSHR, IDH3B, HIRA, ASRGL1, PSMD4, EGR3, SDHAF2, KCNJ16,
ELF4, BMX, CYP21A2, SLC12A3, TDG, AIP, SDF4, MAN1A1, ST6GALNAC1, CORO1A, POU1F1, DTNBP1, RGS8, OAF, CABIN1, KCNK3, OASL, SLC34A1, PAX1
